Organism: Homo sapiens
Source: Harmonizome dataset HuGE Navigator Gene-Phenotype Associations
Set type: phenotype
Association: gene-phenotype associations by automated GWAS curation
Measurement: genetic association by text-mining

Genes (7):
ADRB2, APOE, COMT, MTHFR, OXTR, PER3, SLC6A4

Gene list: Mental Health
The state wherein the person is well adjusted. (Experimental Factor Ontology, EFO_0003935)
